BUTORPHANOL
Homo sapiens, Harmonizome dataset DGIdb Drug Targets 2026

Levorphanol in which a hydrogen at position 14 of the morphinan skeleton is substituted by hydroxy and one of the hydrogens of the N-methyl group is substituted by cyclopropyl. A semi-synthetic opioid agonist-antagonist analgesic, it is used as its (S,S)-tartaric acid salt for relief or moderate to severe pain. (Chemical Entities of Biological Interest Ontology, CHEBI_3242)

Link: https://dgidb.org/results?searchType=drug&searchTerms=BUTORPHANOL
Set type: drug
Association: protein-drug associations by data aggregation and curation
Measurement: association by data aggregation

Genes (7):
- OPRD1 (opioid receptor delta 1)
- OPRK1 (opioid receptor kappa 1)
- OPRM1 (opioid receptor mu 1)
- CYP2C9 (cytochrome P450 family 2 subfamily C member 9)
- CYP2C19 (cytochrome P450 family 2 subfamily C member 19)
- CYP1A2 (cytochrome P450 family 1 subfamily A member 2)
- CYP3A4 (cytochrome P450 family 3 subfamily A member 4)
